Organism: Homo sapiens
Source: miEAA, miRPathDB GO Biological process mature

microRNAs (49):
hsa-let-7a-5p hsa-let-7b-5p hsa-miR-1-5p hsa-miR-100-5p hsa-miR-1180-3p hsa-miR-125a-5p hsa-miR-125b-5p hsa-miR-1260b hsa-miR-149-5p hsa-miR-155-5p hsa-miR-16-5p hsa-miR-17-3p hsa-miR-17-5p hsa-miR-182-5p hsa-miR-186-5p hsa-miR-18a-3p hsa-miR-191-5p hsa-miR-193b-3p hsa-miR-196b-5p hsa-miR-197-3p hsa-miR-218-5p hsa-miR-222-3p hsa-miR-25-3p hsa-miR-26a-5p hsa-miR-27a-3p
hsa-miR-27b-3p hsa-miR-30a-5p hsa-miR-324-3p hsa-miR-324-5p hsa-miR-331-3p hsa-miR-378a-3p hsa-miR-423-3p hsa-miR-4464 hsa-miR-451a hsa-miR-4748 hsa-miR-484 hsa-miR-505-5p hsa-miR-518c-3p hsa-miR-518d-3p hsa-miR-615-3p hsa-miR-625-3p hsa-miR-652-3p hsa-miR-6716-3p hsa-miR-6782-3p hsa-miR-744-5p hsa-miR-92a-3p hsa-miR-92b-3p hsa-miR-93-3p hsa-miR-99a-5p

microRNA set: cellular amide metabolic process
